Organism: Homo sapiens
Source: Harmonizome dataset OMIM Gene-Disease Associations
Set type: phenotype
Association: gene-phenotype associations by literature evidence for phenotype-causing gene mutations
Measurement: association by literature curation

Genes (1):
- WASHC5 (WASH complex subunit 5)

Gene set: ritscher-schinzel syndrome
3C syndrome, first reported in 1987 by Ritscher and Schinzel, is characterized by the association of cardiac malformation, cerebellar hypoplasia and cranial dysmorphism. Cardiac malformations include defects of the endocardial cushion ranging from anomalies of the mitral or tricuspid valves to a complete atrioventricular canal, and/or conotruncal defects, and are the most important prognostic factor in the syndrome. Cranial features include relative macrocephaly, bulging forehead, prominent occiput, large anterior fontanel, ocular hypertelorism, depressed nasal bridge, downslanting palpebral fissures, cleft palate and bifid uvula. Multiple malformations are inconsistently associated with this syndrome. (Orphanet Rare Disease Ontology, Orphanet_7)
Link: http://www.omim.org/entry/220210
